# fused tarsal bones

Organism: Mus musculus
Source: Mouse Genome Informatics, Mammalian Phenotype annotations of single-gene genotypes

anomaly of the eight bones of the instep of the paw/foot resulting in some or all the bones being joined together

Genes whose perturbation gives this phenotype (12):
- Tbx4 (T-box 4): Tbx4<tm1.1Kng>/Tbx4<tm1.1Kng> PMID:18579682
- Zic2 (zinc finger protein of the cerebellum 2): Zic2<tm1Jaru>/Zic2<tm1Jaru> PMID:10677508
- Fign (fidgetin): Fign<fi>/Fign<fi>
- aol: aol/aol PMID:9606425
- Ccn3 (cellular communication network factor 3): Ccn3<tm1Cabo>/Ccn3<+> PMID:18289368; Ccn3<tm1Cabo>/Ccn3<tm1Cabo> PMID:18289368
- Gli3 (GLI-Kruppel family member GLI3): Gli3<Xt>/Gli3<Xt> PMID:6049666
- Os (oligosyndactylism): Os/Os<+>
- cl: cl/cl
- Gdf6 (growth differentiation factor 6): Gdf6<tm1Kng>/Gdf6<tm1Kng> PMID:12606286
- Fmn1 (formin 1): Fmn1<ld-TgHD>/Fmn1<ld-TgHD> PMID:2997621
- Foxc1 (forkhead box C1): Foxc1<ch>/Foxc1<ch>
- Jag2 (jagged 2): Jag2<sm>/Jag2<sm>

Identifier: MP:0008919
Synonyms: fused tarsus bones; fusion of tarsal bones; tarsal bone fusion
Parent terms: is a abnormal tarsal bone morphology
